# BHLHE41 (basic helix-loop-helix family member e41)

Organism: Homo sapiens
Source: ChEA3 tissue library, lymphatic
Content: genes co-expressed with the factor in samples of this tissue

Co-expressed genes (300):
HLA-DOA FCHSD2 TLR7 ADAM28 MS4A1 CD180 BANK1 TMEM131 LPAR5 TLR6 PAX5 MARF1 CD74 HLA-DPB1 WDFY4 TLR10 TTC9 ST6GAL1 TBC1D27P HLA-DQA1 CD22 POU2AF1 PLEKHG7 CIITA LARGE2
CD37 TLE3 CYBB SHISA8 BLK FTOP1 MARCHF1 LYL1 CCDC6 PIK3C2B SIPA1L3 BTN2A2 CPNE5 DENND5B MICAL3 IGLV2-34 ARID1B ADNP HLA-DMB TMEM268 CIR1P2 TNFRSF13C SLC15A2 ARL11 STX7
RP11-330H6.5 PTBP1P WNT2B PLD4 NEK6 KCNN4 RABEP2 RPL9P33 BCAS4 TMEM154 POU2F2 JADE3 GRK3 HVCN1 TRPS1 HLA-DQB1 TRIM38 BTBD6P1 PRAG1 MTCL2 IGKV2D-28 GGA2 RP11-815I9.3 CD19 TRAK1
CYB5R2 HLA-DPA1 ITPR1 NPAP1P4 FMNL3 ANKRD13A MS4A14 SNX22 SEMA7A BTK HLA-DRA SEL1L3 CTD-2245F17.3 PARP15 IKZF3 NPAP1P6 FSCN2 ITSN2 FGD2 BCL11A KCNH8 OR1F12P AVPR1B SIDT2 HLA-DOB
OR52P1 AF224669.3 CTD-2117L12.3 LRRK1 ZNF860 PPARGC1B BRD4 CD80 ESR1 MOB3B SWAP70 SETBP1 PTPN6 CTD-2509G16.3 TNRC6A PDLIM1P1 NCF1B SLC15A4 C15orf40 RAPGEF1 BICD1 BLNK COL9A3 MTCO1P12 TNFRSF13B
SLC2A11 ZNF791 SAMD12 FOLR1 GRAPL AP000769.1 RUNDC1 P2RY12 IGHGP KLF8 ZNF587P1 DNAJC10 IGLC2 AD000091.3 NCF1 SLC12A3 TBC1D22A JADE2 AIM2 IGKV2D-30 PARP14 DEPDC5 NCOA3 MTCO1P51 NUAK2
POU2F1 TFCP2L1 CTA-150C2.20 ZNF397 RP11-403N16.5 PTPN2P1 ZNF439 TFEB COL4A3 L1CAM IGLV2-14 SEMA4B MTCO1P54 RP11-564A8.4 RHBDF2 ZBTB7C BLOC1S6 CHD7 SOX5 ADD2 SP140 CTD-2287O16.1 BTLA KLK6 FCRL1
IGKV3D-15 PRSS42P RP13-644M16.5 ZC3H12D ZNF532 USP6NL RNASE6 BOD1L1 GNG7 STRBP CARNS1 SYNE3 SOWAHD AMPD3 GJA3 SCGB1D2 TAF8 BTN1A1 PKP2 MEF2C SFT2D2 ZNF395 SCIMP FCGR2B ZNF585B
CDK13 RERE TEP1 WT1 PRCD IRF8 KLK7 ZNF793 TNRC6B IGKV1-39 IGKV1D-37 BBS5 COBLL1 LILRB1 CD79A KMT2D SPDYE16 SLC38A9 AKAP19 EP400 PRR12 AFTPH COL19A1 ITGB8 ELK2AP
NPM1P25 SGPL1 SYK DOK3 RP11-192H23.4 C1QBPP2 MAGEA11 MTX3 AF186192.5 KDM4B BNIP3P26 SRRM2 SKIL PRKD2 IGLV7-43 MMP7 SLC5A10 MTCO3P12 NOL9 LINGO3 ZNF208 IMMP1LP3 BMP2K POLR2J3 MMP20
IGHV2-5 CLIP2 ATP6V1B1 PCDHGC4 TERF2 CLEC17A PHACTR3 FRK FP325331.1 LYN CYB5R5 IGLV1-44 AP002381.2 DENND3 RP11-81A1.8 ABHD17AP5 CLEC5A RPS12P26 ZNF506 TEX9 TCF3 ATXN3 QTRT2 MTCO2P12 IFIH1
PHOX2A C12orf76 DAPP1 RP11-432M8.18 PPP1R14C RP11-159K7.1 CD40 RPL41P2 CRB2 IGKV1-17 PLEKHF2 PLXNA3 SLC25A3P1 S100A1 HLA-DPA2 MED26 RP11-49E18.1 ICOSLG OGG1 HLA-DMA IGLV3-10 IFNLR1 XKR9 KCNMB3 RNASET2
